severe congenital neutropenia
Homo sapiens, Rat Genome Database disease ontology annotations

A neutropenia characterized by a maturation arrest of granulopoiesis at the level or promyelocytes and early onset of severe bacterial infections.

Identifier: DOID:0050590
Synonyms: congenital neutropenia; primary neutropenia; severe infantile genetic agranulocytosis; severe infantile genetic neutropenia
Parent terms: is a physical disorder; is a neutropenia
Child terms with annotated genes: severe congenital neutropenia 13 (1); severe congenital neutropenia 10 (1); X-linked severe congenital neutropenia (2); severe congenital neutropenia 7 (2); autosomal dominant severe congenital neutropenia (11); severe congenital neutropenia 5 (1); severe congenital neutropenia 3 (2); severe congenital neutropenia 6 (1); severe congenital neutropenia 4 (1)
Evidence codes: IAGP association of genotype and phenotype; IEP expression pattern; ISS sequence or structural similarity

Genes annotated directly (7):
- CSF3R (colony stimulating factor 3 receptor): IAGP from ClinVar PMID:24753537; IAGP from ClinVar PMID:32581362; IEP PMID:11110716 | disease progression, IAGP PMID:16985178
- ELANE (elastase, neutrophil expressed): IAGP PMID:10581030; IAGP PMID:21425445; IAGP PMID:24616599; 1 more
- FCHO1 (FCH and mu domain containing endocytic adaptor 1): IAGP from ClinVar; IAGP from ClinVar PMID:32098969
- GFI1 (growth factor independent 1 transcriptional repressor): ISS from MouseDO
- HAX1 (HCLS1 associated protein X-1): IAGP from ClinVar
- JAGN1 (jagunal vesicle mediated transporter 1): IAGP from ClinVar PMID:25129144
- TCIRG1 (T cell immune regulator 1, ATPase H+ transporting V0 subunit a3): IAGP from ClinVar PMID:24753205

Further genes annotated to more specific terms (14):
- SRP68 (signal recognition particle 68)
- SEC61A1 (SEC61 translocon subunit alpha 1)
- SRP54 (signal recognition particle 54)
- G6PC3 (glucose-6-phosphatase catalytic subunit 3)
- PIP4K2B (phosphatidylinositol-5-phosphate 4-kinase type 2 beta)
- GATA6 (GATA binding protein 6)
- HIVEP2 (HIVEP zinc finger 2)
- CXCR2 (C-X-C motif chemokine receptor 2)
- WAS (WASP actin nucleation promoting factor)
- TEK (TEK receptor tyrosine kinase)
- CLPB (ClpB family mitochondrial disaggregase)
- VMA22 (vacuolar ATPase assembly factor VMA22)
- VPS45 (vacuolar protein sorting 45 homolog)
- SRPRA (SRP receptor subunit alpha)
